regulation of exit from mitosis (GO:0007096)
Homo sapiens, miEAA, GO Annotations indirect mature

microRNAs (232):
hsa-miR-4255 hsa-miR-18a-3p hsa-miR-4252 hsa-miR-6812-5p hsa-miR-4777-3p hsa-miR-6747-5p hsa-miR-3915 hsa-miR-4510 hsa-miR-623 hsa-miR-1307-3p hsa-miR-6516-5p hsa-miR-6796-3p hsa-miR-3120-5p hsa-miR-1827 hsa-miR-7111-5p hsa-miR-4450 hsa-miR-3664-3p hsa-miR-6893-5p hsa-miR-1257 hsa-miR-940 hsa-miR-1262 hsa-miR-5583-3p hsa-miR-6072 hsa-miR-6832-3p hsa-miR-519d-5p
hsa-miR-665 hsa-miR-4284 hsa-miR-6129 hsa-miR-6736-5p hsa-miR-1914-3p hsa-miR-4288 hsa-miR-5703 hsa-miR-4430 hsa-miR-6810-5p hsa-miR-3116 hsa-miR-4728-5p hsa-miR-4700-5p hsa-miR-548ah-3p hsa-miR-222-3p hsa-miR-377-5p hsa-miR-6747-3p hsa-miR-2276-3p hsa-miR-548j-3p hsa-miR-6086 hsa-miR-4667-5p hsa-miR-630 hsa-miR-3179 hsa-miR-548am-3p hsa-miR-4638-3p hsa-miR-4723-5p
hsa-miR-490-3p hsa-miR-4434 hsa-miR-149-5p hsa-miR-5194 hsa-miR-8089 hsa-miR-4701-3p hsa-miR-1249-5p hsa-miR-1976 hsa-miR-3529-3p hsa-miR-4516 hsa-miR-145-3p hsa-miR-5695 hsa-miR-632 hsa-miR-6731-5p hsa-miR-4695-5p hsa-miR-369-3p hsa-miR-6819-5p hsa-miR-484 hsa-miR-424-5p hsa-miR-6727-3p hsa-miR-3919 hsa-miR-30c-2-3p hsa-miR-4716-3p hsa-miR-192-5p hsa-miR-8084
hsa-miR-6720-5p hsa-miR-6737-5p hsa-miR-608 hsa-miR-1321 hsa-miR-29c-3p hsa-miR-518a-5p hsa-miR-6741-3p hsa-miR-3652 hsa-miR-4793-3p hsa-miR-6808-5p hsa-miR-122-5p hsa-miR-885-5p hsa-miR-1206 hsa-miR-29b-3p hsa-miR-562 hsa-miR-124-3p hsa-miR-6782-5p hsa-miR-6785-5p hsa-miR-16-5p hsa-miR-6888-3p hsa-miR-4751 hsa-miR-200c-3p hsa-miR-302a-5p hsa-miR-548aq-3p hsa-miR-7106-5p
hsa-miR-342-5p hsa-miR-3928-3p hsa-miR-519e-5p hsa-miR-548ae-3p hsa-miR-129-1-3p hsa-miR-6891-3p hsa-miR-767-5p hsa-miR-6130 hsa-miR-4778-3p hsa-miR-548x-3p hsa-miR-4768-3p hsa-miR-5191 hsa-miR-4739 hsa-miR-122b-5p hsa-miR-6797-5p hsa-miR-4533 hsa-miR-7-5p hsa-miR-5004-5p hsa-miR-1298-3p hsa-miR-3938 hsa-miR-6825-5p hsa-miR-3936 hsa-miR-512-5p hsa-miR-5192 hsa-miR-30c-1-3p
hsa-miR-503-5p hsa-miR-21-5p hsa-miR-6794-5p hsa-miR-580-5p hsa-miR-527 hsa-miR-15a-5p hsa-miR-142-3p hsa-miR-1224-5p hsa-miR-4777-5p hsa-miR-6878-5p hsa-miR-4279 hsa-miR-183-5p hsa-miR-29a-3p hsa-miR-340-5p hsa-miR-491-5p hsa-miR-3144-5p hsa-miR-3173-3p hsa-miR-215-5p hsa-miR-6891-5p hsa-miR-4476 hsa-miR-628-3p hsa-miR-452-3p hsa-miR-633 hsa-miR-7851-3p hsa-miR-497-5p
hsa-miR-193b-3p hsa-miR-510-5p hsa-miR-5584-3p hsa-miR-3191-3p hsa-miR-6766-5p hsa-miR-5582-3p hsa-miR-96-5p hsa-miR-1304-3p hsa-miR-6742-5p hsa-miR-3611 hsa-miR-3663-3p hsa-miR-3145-5p hsa-miR-1247-3p hsa-miR-34a-5p hsa-miR-4755-5p hsa-miR-7703 hsa-miR-92a-2-5p hsa-miR-542-3p hsa-miR-129-2-3p hsa-miR-6778-3p hsa-miR-548aj-3p hsa-miR-5698 hsa-miR-6738-5p hsa-miR-335-5p hsa-miR-6849-3p
hsa-miR-4649-3p hsa-miR-6876-5p hsa-miR-455-3p hsa-miR-4771 hsa-miR-515-5p hsa-miR-211-5p hsa-miR-200b-3p hsa-miR-4722-5p hsa-miR-6127 hsa-miR-6886-3p hsa-miR-3929 hsa-miR-301a-3p hsa-miR-2355-5p hsa-miR-3192-5p hsa-miR-6814-5p hsa-miR-609 hsa-miR-8085 hsa-miR-4689 hsa-miR-766-3p hsa-miR-3202 hsa-miR-4638-5p hsa-miR-766-5p hsa-miR-4651 hsa-miR-6756-5p hsa-miR-4756-5p
hsa-miR-429 hsa-miR-204-5p hsa-miR-6858-5p hsa-miR-6512-3p hsa-miR-150-5p hsa-miR-637 hsa-miR-6746-5p hsa-miR-6857-5p hsa-miR-6133 hsa-miR-26b-5p hsa-miR-6890-3p hsa-miR-615-3p hsa-miR-5697 hsa-miR-6788-5p hsa-miR-5006-3p hsa-miR-4478 hsa-miR-1292-3p hsa-miR-4664-5p hsa-miR-98-5p hsa-miR-6770-5p hsa-miR-7160-5p hsa-miR-5088-3p hsa-miR-4722-3p hsa-miR-7155-5p hsa-miR-6883-5p
hsa-miR-6870-5p hsa-miR-4634 hsa-miR-151a-5p hsa-miR-4652-5p hsa-miR-5690 hsa-miR-149-3p hsa-miR-6875-3p
